Set: MP_INCREASED_INTERLEUKIN_4_LEVEL
Species: Mus musculus
Database: MSigDB 2026.2.Mm, Mammalian Phenotype Ontology
Description: increase in the amount of a soluble factor produced by activated T-cells that induces the expression of MHC class II genes and FC receptors on B-cells and causes their proliferation and differentiation; it also acts on T-cells, mast cells and several other hematopoietic lineage cells
Exact source: MP:0014855

Members (14):
- Clec4a2 (C-type lectin domain family 4, member a2)
- Colgalt2 (collagen beta(1-O)galactosyltransferase 2)
- Foxp3 (forkhead box P3)
- Gnai2 (G protein subunit alpha i2)
- Hexb (hexosaminidase B)
- Il27ra (interleukin 27 receptor, alpha)
- Il4ra (interleukin 4 receptor, alpha)
- Irf1 (interferon regulatory factor 1)
- Mta2 (metastasis-associated gene family, member 2)
- Nlrp3 (NLR family, pyrin domain containing 3)
- Pip4k2c (phosphatidylinositol-5-phosphate 4-kinase, type II, gamma)
- Ppia (peptidylprolyl isomerase A)
- Prap1 (proline-rich acidic protein 1)
- Zfp35 (zinc finger protein 35)
